Gene set: GOCC_CBM_COMPLEX
Species: Homo sapiens
Database: MSigDB 2026.2.Hs, GO cellular component
Description: CBM complex
Exact source: GO:0032449

Members (6):
CARD14, BCL10, CARD9, CARD11, MALT1, CARD10
